Gene list: Heart - Atrial Appendage Female 30-39
Species: Homo sapiens
Database: Enrichr library GTEx Tissues V8 2023
Set type: genes expressed above or below average in a tissue or tissue sample
Resource: https://gtexportal.org/home/

Up-regulated or higher (100):
WASHC2A, CYP2J2, SBK3, NMRK2, PRKAG2, MYOZ2, ATP2A2, PAM, LAPTM4B, RHBDL3, CIB2, CYCS, CCDC141, NKX2-6, RYR2, NEBL, NDUFAB1, TBX20, HRC, FGF12, KCNIP2, POPDC2, LRRC10, IGSF5, MYBPC3,
MYBPHL, ADAMTS7, ALPK2, MYH6, TMEM182, CSDC2, TBX5, ACTC1, HSPB3, KLHL31, NTN1, SLC4A3, LPAR3, UQCRB, CASQ2, GJA5, HCN4, PXDNL, CRIP2, SLC25A4, DAND5, HHATL, MGAT5, TRIM55, GATA4,
PLA2G5, NPPA, VWDE, EDA, MYL4, RABGAP1L, TMT1B, MYL7, MYLK3, CORIN, IDH3A, OTOGL, MTUS2, NRTN, BMP10, KCNA5, SHD, COXFA4, WNK2, GPD1L, CHRNE, DKK3, SLC8A1, B3GALT2, ITGB1BP2,
RBPMS2, MYZAP, NKX2-5, ASPG, NES, FBXO40, TNNI3K, RD3L, B3GLCT, TSPAN18, PRR32, TNNT2, OR10P1, DHRS7C, TECRL, FITM2, SCN5A, PKP2, SBK2, RILPL1, TMEM178B, SLC41A1, ANKRD1, RBM20, MT1HL1
